Organism: Homo sapiens
Source: Harmonizome dataset DisGeNET Gene-Disease Associations
Set type: disease
Association: gene-disease associations curated from genetic association studies
Measurement: genetic association by data aggregation from genome-wide association and other genetic association studies

Genes (8):
BCL6, IGH, IRF4, MUM1, MYC, NRAS, SDC1, TP53

Set: Post-Transplant Lymphoproliferative Disorder, Polymorphic
Link: https://www.disgenet.org/browser/0/1/0/C1301361
